# cytoplasmic vesicle

Organism: Danio rerio
Source: Gene Ontology annotations
Aspect: cellular component
Further genes annotated only to more specific terms: 689
Evidence codes: IBA biological aspect of ancestor; IDA direct assay; IEA electronic annotation; ISS sequence or structural similarity

A vesicle found in the cytoplasm of a cell.

Genes annotated directly (5):
- fam91a1 (family with sequence similarity 91 member A1): is active in, IBA | located in, ISS; IEA
- mib1 (MIB E3 ubiquitin protein ligase 1): located in, IDA PMID:17331493
- panx1b (pannexin 1b): located in, IDA PMID:22922822
- slc30a7 (solute carrier family 30 member 7): is active in, IBA | located in, ISS; IEA
- usp6nl (USP6 N-terminal like): is active in, IBA | located in, IEA

Genes annotated directly: is active in, IBA (41):
- pld1b (phospholipase D1b)
- agfg1a (ArfGAP with FG repeats 1a)
- rhoga (ras homolog family member Ga)
- amotl2a (angiomotin like 2a)
- marveld2b (MARVEL domain containing 2b)
- hyal2a (hyaluronidase 2a)
- hyal4 (hyaluronidase 4)
- dennd3a (DENN domain containing 3a)
- rnf157 (ring finger protein 157)
- cav1 (caveolin 1)
- dennd3b (DENN domain containing 3b)
- snx18a (sorting nexin 18a)
- dennd4a (DENN domain containing 4A)
- rhobtb4 (Rho related BTB domain containing 4)
- marveld2a (MARVEL domain containing 2a)
- stxbp4 (syntaxin binding protein 4)
- rhobtb2b (Rho related BTB domain containing 2b)
- oclna (occludin a)
- snx9a (sorting nexin 9a)
- dennd4c (DENN domain containing 4C)
- rusc2 (RUN and SH3 domain containing 2)
- amotl2b (angiomotin like 2b)
- htt (huntingtin)
- rhobtb1 (Rho related BTB domain containing 1)
- oclnb (occludin b)
- rusc1 (RUN and SH3 domain containing 1)
- flot1a (flotillin 1a)
- si:dkey-72l14.3 (si:dkey-72l14.3)
- flot2a (flotillin 2a)
- tmem198aa (transmembrane protein 198aa)
- pld2 (phospholipase D2)
- slc30a5 (solute carrier family 30 member 5)
- dysf (dysferlin, limb girdle muscular dystrophy 2B (autosomal recessive))
- tmem198ab (transmembrane protein 198ab)
- agfg1b (ArfGAP with FG repeats 1b)
- amot (angiomotin)
- amotl1 (angiomotin like 1)
- snx9b (sorting nexin 9b)
- hyal2b (hyaluronidase 2b)
- trak1a (trafficking protein, kinesin binding 1a)
- pld1a (phospholipase D1a)

Genes annotated directly: located in, IEA (55):
- lnpep (leucyl and cystinyl aminopeptidase)
- plekhf2 (pleckstrin homology and FYVE domain containing 2)
- cracr2aa (calcium release activated channel regulator 2Aa)
- kdr (kinase insert domain receptor (a type III receptor tyrosine kinase))
- si:ch211-288d18.1 (si:ch211-288d18.1)
- n4bp3 (NEDD4 binding protein 3)
- rab11fip4b (RAB11 family interacting protein 4 (class II) b)
- kcnq1.2 (potassium voltage-gated channel, KQT-like subfamily, member 1.2)
- sgsm1a (small G protein signaling modulator 1a)
- oprl1 (opiate receptor-like 1)
- gad2 (glutamate decarboxylase 2)
- sytl2b (synaptotagmin-like 2b)
- sgsm1b (small G protein signaling modulator 1b)
- si:dkeyp-19e1.3 (si:dkeyp-19e1.3)
- sgsm2 (small G protein signaling modulator 2)
- fgfr2 (fibroblast growth factor receptor 2)
- cracr2ab (calcium release activated channel regulator 2Ab)
- kif21b (kinesin family member 21B)
- pdgfrb (platelet-derived growth factor receptor, beta polypeptide)
- mapk8ip3 (mitogen-activated protein kinase 8 interacting protein 3)
- ptpn23a (protein tyrosine phosphatase, non-receptor type 23, a)
- myo1ha (myosin IHa)
- pla2g4aa (phospholipase A2, group IVAa (cytosolic, calcium-dependent))
- htr2aa (5-hydroxytryptamine receptor 2Aa)
- tbc1d12a (TBC1 domain family, member 12a)
- fgfr1a (fibroblast growth factor receptor 1a)
- grp (gastrin-releasing peptide)
- pkd2l1 (polycystic kidney disease 2-like 1)
- gabrb2b (gamma-aminobutyric acid type A receptor subunit beta2b)
- dpp7 (dipeptidyl peptidase 7)
- acsbg1 (acyl-CoA synthetase bubblegum family member 1)
- tbc1d14 (TBC1 domain family, member 14)
- atm (ATM serine/threonine kinase)
- kif16ba (kinesin family member 16Ba)
- kcnq1.1 (potassium voltage-gated channel subfamily Q member 1, tandem duplicate 1)
- optn (optineurin)
- tbc1d12b (TBC1 domain family, member 12b)
- vipas39 (VPS33B interacting protein, apical-basolateral polarity regulator, spe-39 homolog)
- rab5aa (RAB5A, member RAS oncogene family, a)
- htr2ab (5-hydroxytryptamine receptor 2Ab)
- ap1b1 (adaptor related protein complex 1 subunit beta 1)
- rab11a (RAB11a, member RAS oncogene family)
- tepsin (TEPSIN adaptor related protein complex 4 accessory protein)
- vamp7 (vesicle associated membrane protein 7)
- rab11fip4a (RAB11 family interacting protein 4 (class II) a)
- arhgef2a (Rho/Rac guanine nucleotide exchange factor 2a)
- myo1cb (myosin Ic, paralog b)
- stx12 (syntaxin 12)
- scg3 (secretogranin III)
- kcnk1b (potassium two pore domain channel subfamily K member 1b)
- stx12l (syntaxin 12, like)
- tbc1d2b (TBC1 domain family, member 2B)
- tbc1d2 (TBC1 domain family, member 2)
- stam2 (signal transducing adaptor molecule (SH3 domain and ITAM motif) 2)
- vps45 (vacuolar protein sorting 45 homolog)

Genes annotated directly: located in, ISS (5):
slc30a9, snx17, marchf2, rab13, pgap3

Genes annotated directly: located in, ISS; IEA (8):
- jmy (junction mediating and regulatory protein, p53 cofactor)
- myo1ca (myosin Ic, paralog a)
- pi4k2a (phosphatidylinositol 4-kinase type 2 alpha)
- sigmar1 (sigma receptor chaperone 1)
- tbc1d23 (TBC1 domain family, member 23)
- tbc1d7 (TBC1 domain family, member 7)
- tmem35a (transmembrane protein 35A)
- wdr11 (WD repeat domain 11)

Identifier: GO:0031410
Parent terms: is a intracellular vesicle; part of cytoplasm
Child terms with annotated genes: GARP complex (3); endosome (431); Golgi-associated vesicle (24); transport vesicle (159); coated vesicle (99); endocytic vesicle (57); cytoplasmic vesicle membrane (447); chitosome (7); pigment granule (23); cytoplasmic vesicle lumen (2); secretory vesicle (144)
